GO term: peptide chain release factor N(5)-glutamine methyltransferase activity
Species: Xenopus tropicalis
Database: Gene Ontology annotations
Description: Catalysis of the reaction: L-glutaminyl-[peptide chain release factor] + S-adenosyl-L-methionine = N(5)-methyl-L-glutaminyl-[peptide chain release factor] + S-adenosyl-L-homocysteine + H+.
Identifier: GO:0102559
Parent terms: is a protein-glutamine N-methyltransferase activity
Aspect: molecular function
Evidence codes: IEA electronic annotation

Genes annotated directly (1):
- hemk1 (HemK methyltransferase family member 1): enables, IEA
